ETV6 (ETS variant transcription factor 6)
Homo sapiens, ChEA3, ReMap ChIP-seq library

Content: genes near the strongest ChIP-seq peaks of the factor, merged over experiments

Putative targets (1447):
RNU1-108P, RNU1-52P, RNVU1-34, TEX14, RAD51C, NTNG1, LINC01754, TRIM33, RNU6-497P, RNU6-563P, PREX1, THOC7, THOC7-AS1, NCOA3, MIR4736, PPM1E, MIR142, DENND2C, NRAS, TSPOAP1, RNY1P13, CEP15, BCAS2, RNA5SP134, AP4B1,
DCLRE1B, AMPD1, RNU2-10P, RN7SL432P, SYNPR-AS1, PTPRG-AS1, HIPK1, HIPK1-AS1, FEZF2, OLFML3, SYT6, TSPOAP1-AS1, SCAANT1, LINC00494, SYNPR, CSDE1, CHCT1, ANXA2R, BCL2L15, PRMT6, RN7SL863P, BCAS3, MT-TG, MT-ND3, MT-TR,
MT-ND4L, MT-ND4, MT-CO3, MT-ATP6, MT-ATP8, MT-TK, KCND3-AS1, MT-CO2, MT-TD, MT-TS1, MT-TH, RNU6-623P, MT-TS2, MT-TL2, MT-ND5, MT-CO1, MT-TY, MT-TC, MT-TN, MT-TA, MT-TW, MT-ND2, MT-TM, MT-TQ, MT-TI,
MT-ND1, MT-TL1, RNU6-450P, PTPN22, MIR21, C3orf49, MT-ND6, SUPT4H1, MT-TE, MT-CYB, MT-RNR2, MT-TV, SNTN, MT-RNR1, MT-TT, MT-TF, MT-TP, RN7SL606P, CADPS, RNU7-14P, LINC01661, AP4B1-AS1, TRIM37, BHLHE40-AS1, ZMYND8,
SIKE1, BHLHE40, LINC01522, LINC01523, USP3, RHOG, USP32, LINC00698, RN7SL716P, RNU6-518P, SPRED2, BCAS4, KCND3-IT1, MIDN, RNU6-139P, TRIM41, MIR4638, CIRBP, KCND3, IER2, STX10, LINC01750, UBC, MIR5188, ARFGEF2,
TUBD1, RPS6KB1, SLC1A5, MIR4505, TRIM7, VASP, NEAT1, TNFRSF1A, LTA, ZNF217, ATP5F1D, RN7SL391P, TRIM69, DDIT4-AS1, CD79A, MIR223, MYL12A, TNF, SH2B3, DDIT4, LINC01999, ARHGEF1, CIRBP-AS1, TMSB4X, PRKCB,
MYL12B, MIR3188, ZBP1, MIR6797, STIM1, JUND, BTG2-DT, LRRC25, BTG2, N4BP3, APPBP2, ZBTB35, MIR4687, ATP9A, MIR4530, CBARP, PLEKHG2, LINC01962, CAP1, PCK1, IFNGR1, ZFP36, SLC35B2, PPM1D, PMEPA1,
NKILA, MIR3189, GP6, LTB, RNA5SP478, RNA5SP486, MIR4647, MACC1, LINC01353, MIR6088, CTCFL, GNB2, ATP6V1G2, HNRNPF, RPS19, SSBP4, CFLAR, MLLT6, RIPOR3, FAM174C, MIR4734, MIR7850, MALAT1, CBFA2T3, LINC00656,
HSP90AB1, LAPTM5, YES1, MARCHF10, NFKBIL1, SDF2L1, NFKBIE, LST1, ATP6V1G2-DDX39B, DENND4B, MAPKAPK3, PNP, CISH, CIITA, RTN2, SNORD3J, MIR23A, CTDSP1, IER5, SNORD96A, MIR27A, SYK, MIR24-2, KDM6B, RBM38,
RSBN1, RMND5B, ESYT1, ZC3H10, CCDC116, MIR26B, SULF2, RNU6-739P, MIR612, RNU6-927P, YDJC, SNORD95, CYB561, IL18RAP, RN7SL121P, GDF15, MIR4726, SMAD3, TNNT1, RPL41, LINC01742, MIR301B, B2M, PATL2, MIR130B,
PIP4P1, IQCN, WFDC21P, MAP3K5, RN7SL353P, HCG20, IER3, MIR548AC, IER3-AS1, RNVU1-32, ACTB, FLOT1, TNNI3, DDX39B, CCDC9, TMEM91, APEX1, LINC02363, DDX39B-AS1, OSGEP, IRF2BP2, NOTCH1, NALT1, MIR4674, LINC02255,
MIR3616, TGFB1, STX16, STX16-NPEPL1, RNU2-6P, RNU6-487P, PARD6B, PRICKLE2, RNU7-45P, CISD3, TMEM151B, ADGRE5, LINC01841, DENND3, LINC01816, RNU4-25P, CA4, PHF19, IL21R, TMEM131L, SNORD84, ZFP36L1, NANOS3, RACK1, MIR4645,
MIR6881, RPS16, SUPT5H, SALL4, PPP4C, NACC1, PPP1R18, FAM167B, MIR4772, RNA5SP440, SAMD10, TRMT1, CCR7, SCARNA20, IL10, RNU2-58P, ST7, NCR3, ST7-OT4, PPM1N, PRPF6, LCK, NFKB2, RNU6-390P, ASB2,
MIR4420, ST7-AS1, MINCR, LINC00102, PTP4A2, IRF1, SERPINB1, NRM, ABT1, CRTC2, SLC1A4, LINC02569, MIR5196, HEATR6, RGL2, SNAI1, ZNF512B, CD58, PPIL2, BBC3, RFTN1, ENO3, CASS4, RNU7-92P, BRD2,
PFN1, SELPLG, HLA-DMA, CCDC106, C2CD2L, BTBD19, FFAR1, ALDOA, TNFRSF8, ADAM19, RHOH, CD70, DYNLT4, BATF, B9D2, ZNF581, ZNF580, TMEM88, DPAGT1, FBXL15, PIM1, DUSP5, MAPKAPK2, TANC2, LSM4,
MDC1-AS1, PSD, DECR1, RNU7-144P, CLIC1, MIR6834, ACTL6B, MSH5, MSH5-SAPCD1, HMGA1, UNC45A, LINC01711, WDR46, PFDN6, MCL1, KLHL6-AS1, NBN, ZNF696, RNU6-560P, MIR6835, MIR6873, TBX6, MIR6737, ITGB2-AS1, ETV6,
GPIHBP1, MDC1, PA2G4, ACKR3, LYL1, MIR3190, TUBB, RUFY3, KLHL33, TMEM154, SP110, DNAAF3, VAMP5, GIGYF1, ANKRD60, RPS14, PTPN6, RNU6-784P, SNORD117, RNA5SP104, DUSP22, RNU6-777P, CD40, ICAM1, RN7SKP249,
RNA5SP239, ISG20L2, CYB5D1, METTL25B, GLI4, PPP1R35, MIR633, RNU6-520P, RNU7-6P, NCF2, ZC3HAV1, MIR1207, NBEAL2, CASC19, RNU6-548P, MIR4756, DENND2D, FFAR3, ERCC1, SPACDR, CXXC5-AS1, RNU7-1, LINC02332, SLC43A3, ITPRIP,
BCAS1, NEDD9, SMIM29, NOP10, ITGB2, TAGAP, RNU6-347P, NUTM1, U2AF2, PTP4A3, B3GALT4, LTBR, PLK3, FNBP1, DHX16, MED29, PCBP1-AS1, KLHL6, PAF1, ZNF784, SLC12A6, MRPL24, TOR4A, TMEM156, CCDC12,
C12orf57, DCAF12, CXXC5, SLC25A11, FAS, CHI3L2, H2AX, RNU2-52P, GYPC, IL19, TTI2, RN7SL678P, RNF167, SNORD13, CD99, CHMP2A, RNU6-850P, FUCA1, CMIP, PLCG1-AS1, CD69, ACTA2, TAPBP, ARHGEF12, MIR6089,
YPEL3, HDDC3, MIR200CHG, MIR4453HG, MIR4453, ZNF487, SPAG7, FBXW7, UBE2M, ODF1, MZF1-AS1, MIR200C, CHIT1, DNAJC4, DDAH2, CCR6, EGR1, LINC01063, MIR141, MANBAL, MTPN, ADAMTSL4-AS1, SLC11A1, RNA5SP443, DIAPH1,
LDLR, PLCG1, SOX18, TCEA2, VEGFB, VWA7, UBALD2, TRPT1, TERC, NUDT22, LINC00184, HES1, RAC2, MIR7846, TNFRSF1B, SAPCD1, RNU5E-6P, ITPKB-IT1, DOK5, EEF1A1, SMG9, FAM167A, FKBP2, LINC01348, RNU4ATAC7P,
SAPCD1-AS1, MIR6864, PIGV, RNU1-109P, SPRY2, HDDC2, PDE4A, PICALM, MIR6865, CNR2, TRAC, MIR1181, ARAP3, FOSB, HLA-E, IL10RA, LINC01094, LINC01686, DMRTC2, LYPD4, UTP11, MIDEAS, SNN, SNORA31, TMC8,
VSIG4, CIMIP1, MIR6807, TMEM234, H4C9, VIL1, TMC6, FBXO36, SCARNA12, FHL3, INAFM1, SPN, EFNA2, CREB3L4, RNU6-710P, KLHDC4, IZUMO4, MIR4325, ZBTB22, CFLAR-AS1, LINC02362, RN7SL116P, TRAJ1, GATAD2B, EIF3I,
ACTRT3, LSM2, LINC01547, VARS1, MOB3A, SPO11, ZNF384, GRAMD1B, LINC00528, SLX9, KLHL5, MIR4673, TPT1-AS1, TPT1, TRIP12, H2BC12, TRAJ2, UTP3, PFKFB3, UBR7, GON7, ZCWPW1, ZNF865, LINC01429, RN7SL346P,
HSPA1L, RNF181, TBL3, MIR3945, H2AC12, MEPCE, HSPA1A, ARHGAP17, SLC39A1, CYRIB, TRAJ3, LINC01629, DUSP10, CDC37, SP140, MIR3945HG, TOP1, HLA-DMB, IL1A, MIR3143, SCNN1A, DLL4, RAB11FIP1, TRIB1, TRAJ4,
NRROS, BCOR, PIGX, TRIM28, TLCD3B, KRT18, VPS52, H1-2, HDAC3, RPS18, RELL2, SLC16A6, RNU6-147P, RN7SL431P, DLGAP1-AS1, TSC22D4, PHB2, MTRNR2L3, MRPS23, BID, MAP3K14, RN7SL525P, EMG1, ITPKB-AS1, AGTRAP,
CHST11, RDUR, MIR3649, CD22, INPP5D, KRT8, GPR15, TRAJ5, SLC29A1, MBNL1-AS1, TMBIM6, CD53, RN7SL466P, TRAPPC14, LINC01366, DLGAP1-AS2, PDLIM7, ZNF668, RHOBTB3, ZNF646, FCHSD1, TRAJ6, MIR3128, SNX25, MYNN,
FTH1, LNPEP, TRAJ7, UCKL1, IL40, FIZ1, RPS9, RN7SL513P, PPP1R14B, RN7SKP78, ARHGDIB, FMNL3, RAE1, MIR190B, PSMD6-AS2, MAN2A2, EIF4G3, STING1, SYF2, YWHAZ, FCRLB, INPP4A, H2AC11, RN7SL600P, MIR4658,
P2RY8, MIR5194, LINC02541, KLF10, TRAJ9, RNU6-451P, DSCR9, TNFRSF10B, ATP13A1, ARID3B, CD48, RGS16, PIK3CG, H2BC11, MIR4506, RN7SL215P, BYSL, MED20, VPS37B, MALT1, ZNF524, WRAP73, RN7SL174P, LINC01627, LINC01160,
NOXO1, GFER, PTPN7, MBNL1, TPM3, TP73, CYP11A1, H2BC5, JAML, RNA5SP382, CUEDC2, TRAJ10, PRCC, MED15, ZBTB45, CDC42BPG, SCAMP4, CSF2RB, KLHL22, SMIM14, PTK2, HPCAL1, MIR3155A, MRPL20, ADAT3,
TRIM52, LYPLA2, TRAJ11, DEPDC5, MIR6886, MZF1, TRIM52-AS1, TRAJ12, CARINH, APCDD1L, APCDD1L-DT, RNU2-60P, H1-4, LYSET, MOAP1, PGS1, MXD1, TEP1, C20orf204, RN7SL657P, MIR3194, RNF151, HYCC1, TRIM25, NPEPL1,
SCYL1, SHE, TNFSF9, ZC3H12C, TRAJ13, MIR548C, GPR42, FERMT3, TDRD10, MIR7975, TIFA, MIR181C, RASA3, RN7SL28P, TLCD5, PMAIP1, ALPK1, STK36, RNASE10, MIR623, TRAJ14, PEX12, RNF25, CCM2, GP1BB,
MIR181D, GAL3ST4, ICAM4, DAXX, SERTAD1, NECAP2, MIR6871, AP2B1, RNY4P16, ABI3, KCNN4, GNGT2, RNU6-510P, RGS14, LYN, LINC02397, RN7SL20P, ABHD17A, MRPL4, MATN1, ZNF48, RNU7-181P, PRR14L, AP3D1, CHST2,
REEP5, UBXN8, RN7SL473P, CEP95, EHBP1L1, SF3A3, SNORA78, RNASE4, DOT1L, GCH1, MIR4761, MIR4659A, ANG, SASH3, FAM89B, TRIM8, TSEN34, MBOAT7, ZNF101, CD83, SNHG9, PTPRC, UCKL1-AS1, RPS2, KCNN3,
CCR9, MIR4425, DDX5, TBPL1, TRAJ16, TNIP1, CCNL2, SCIMP, EPN1, SEMA4B, C3orf18, MYH9, CFAP97, MIR454, MEIS2, LINC02324, GSR, GP1BA, PIANP, RNU5F-1, SNHG15, NFKBIA, CERS4, RUNX3, SLC34A1,
SNRNP27, MYL11, SYNGR3, STXBP5, ZNRD2, ZNRD2-DT, ICAM5, TBC1D10B, LINC01977, NUP210L, MIR1205, ISYNA1, PRICKLE2-AS2, STXBP5-AS1, PGPEP1, XXYLT1-AS2, RSPH9, MIR6771, CD44, TRAJ48, ALOX5AP, TRAJ17, JCHAIN, OTUB1, USP39,
RN7SL685P, TRAJ47, ITGB7, ASXL1, RN7SL36P, RINL, RNU6-176P, VPS18, TRAJ46, TRAJ49, MIR6813, SEPTIN4, RNU6-454P, PNMA1, FFAR2, TRAJ45, EFHD2, RASSF3, SNORA64, SNORA9, RNU6-645P, TMEM273, TMEM150A, PLCB3, TRAJ50,
MPEG1, MYMX, HINFP, TRAJ44, TRAJ18, DBN1, TSPAN2, TMEM243, RN7SKP241, ARPC4-TTLL3, MILR1, TADA3, MIR7109, DCUN1D3, ERI2, TRAJ19, CYREN, ASMTL, KBTBD2, PPP1R13L, LYRM1, TRAJ43, SPATA21, ANKRD65, GASAL1,
SNORA10, NYAP1, RNU6-958P, CCDC97, ARPC4, SIMALR, WDR55, DPEP1, RN7SL42P, TRAJ42, CIB3, POLR1G, SNORD7, RNU6-752P, SERPINE1, ECSCR, ADNP, TRAJ20, CTTN, IFITM3, FHOD1, RN7SL236P, F11R, PIK3R6, MLEC,
ADNP-AS1, ACTR2, RN7SL126P, ZBTB7B, COX8A, TRAJ41, TFR2, PIK3CD, CD2BP2, TRAJ52, H3C3, LY6G6C, CYTH4, TNFRSF14, RNASET2, TRAJ21, APOM, BAG6, GPR107, ZFAND3, SH3BP5, RN7SKP193, HMBS, POMP, MIR5047,
RAB8A, SYT5, GPC2, GABPB1-AS1, GABPB1-IT1, MIR146B, LINC00324, STAG3, MYL6B, GABPB1, PSMD6-AS1, FAM32A, PCGF2, MCCD1, SNRNP200, MIR3064, TNFRSF14-AS1, PRSS53, EIF2D, ARID3A, MAD2L1BP, RNU7-151P, PIK3R5, LCP2, TRAJ22,
AP4E1, IFITM1, NELFB, ZNF3, DPM1, HNRNPL, TMEM278, TRAJ40, NPAT, H2BC3, GALE, LAMTOR4, PRSS22, ZFP41, PIK3CD-AS1, MOCS3, ATM, SLC27A5, RN7SL356P, GTPBP2, RN7SL334P, MYEOV, RGS19, HERPUD1, CASP7,
HEMK1, TRAJ53, DPF3, VCPIP1, SGK3, FRMD8, C8orf44, TRAJ23, EHD1, MIR3655, PLIN2, ANKDD1A, NDUFA2, CLLU1-AS1, ARVCF, TRAJ54, RN7SL649P, TANGO2, OPRL1, TRAJ24, SLAMF1, MTCL2, SLX4IP, C6orf47-AS1, COPS6,
IK, TTC13, MREG, DRAP1, ARV1, YIF1B, C11orf68, S100A10, AURKB, SLC9A5, TRAJ39, TRAJ25, GPR55, VPS9D1, RNU7-11P, TRMT2A, TRAJ56, MAP3K8, TRAJ26, HAPSTR1, ZNF276, MIR548H2, TLCD1, MSC, H2BC6,
TRAJ57, NDUFB10, DENND4A, TRAJ38, CTSC, VIM, RIPOR2, FSCN1, ACTN4, TRAJ58, CCR5, PPM1F, DND1, RANBP1, BLK, PPP1R15A, TANK, MIR25, ID3, C6orf47, C21orf91-OT1, GGPS1, MIR93, SCARB1, RNU6-781P,
MIR106B, PPARD, TRAJ59, NABP1, RN7SL494P, HDC, ITPRIPL1, PPP1R12C, STPG3-AS1, MIR4712, MDS2, RNU6-522P, MKNK2, MIR4724, MPZL3, TRAJ61, MIR4451, TXN2, TRAJ27, RNU6-68P, ARID4B, FLOT2, KCNA2, MIR6816, MKKS,
GALK1, FBXL18, BCL3, DOK3, ENSA, ARHGEF3-AS1, LRCH1, TTF1, PPP6R1, FANCC, TRAJ28, TRAJ37, FMNL1, POLG2, VIM-AS1, RPS19BP1, RTF2, PRKAB1, LINC01770, LMAN2, HPS5, GIT2, IFITM2, GTF2H1, CD274,
HSPA1B, SERPINB9P1, ZNF142, BEST1, TMCO6, PRX, RAB12, TXNRD2, GPR25, VWA1, PBX2, TNFAIP3, TSTD1, MIR4738, IFNAR1, ITGA2B, COMT, ATP1A1, KCNK6, LINC02498, NOS3, HSH2D, TMEM87B, VKORC1, UNK,
TRAJ29, NTSR1, TRAJ36, DHRS13, SNHG30, MIR3922, ILDR1, SLC25A19, ZNF518A, ZNF263, TRAJ30, LINC00921, RNU6-1224P, NEK8, LINC02413, CSNK2B, MIR378F, ARL8A, PTK2B, RNA5SP333, TRAJ31, GNA15, TRAJ32, SAA2-SAA4, SAA2,
TRAF1, TPK1, CLN3, AP4M1, CBX4, PLEKHF2, USP6NL, TRAJ33, FOXO3, CASP8, AP1S1, NCOA5, IL27, RNU7-173P, ARRB1, GPANK1, TRIM35, RNU6-45P, TRAJ34, MPIG6B, TMEM131, APOBR, TRAJ35, RAB5A, EFHB,
PCBP1, HARS2, ANKRD13A, CLASP1, MCM7, EGOT, NIFK-AS1, P2RX6, LINC01132, BCS1L, SENCR, TLNRD1, LINC00994, CD14, H2AC4, RPL3L, ATXN1L, IST1, LINC02265, RNU6-769P, MIR4513, RCSD1, TRDV3, NCOA7-AS1, HARS1,
STK10, RN7SL619P, GPR132, MYO1G, BEST4, LINC02288, WBP2, AURKAIP1, H3-3B, TMEM208, YWHAB, FBXL9P, TAP1, GPSM3, AKR1A1, RNF4, H3C2, HEXB, USF1, MATN1-AS1, MIR6855, GRHL2, PPAN-P2RY11, ITGAL, RNU6-919P,
ANKRD13D, PPAN, CHD9, LINC00385, CAMTA2, PDE6H, MIR4729, ANGPTL6, CFAP58-DT, GAB2, CAMK1D, DEF6, SPATA46, PMVK, IL2RA, ARPC1B, RBM42, RFC2, SNX33, MIR3198-1, PLEKHA4, STPG3, STON2, LINC02205, TRAF4,
P2RX1, BCAN, MIR3687-2, IKBKE-AS1, CFAP58, LINC01585, SOCS3, SNX1, RHEBL1, CCDC197, CIAO2A, ADORA3, SNUPN, NR1D1, RNU6-964P, ENC1, SETX, SNORD105, SLC29A3, PDCD4, CLIP2, KMT2D, RAB22A, LINC00659, NDFIP2,
SNORA1B, MIR3137, FCHO1, NDFIP2-AS1, MIR3648-2, CDC42SE2, SNORD4B, POMT1, MIR4669, MIR326, GAPLINC, AGER, THAP7, DDX21, SEPTIN5, QPRT, KLF16, IMP3, TMEM120A, THAP7-AS1, FAM78A, SNORD42A, PDCD4-AS1, DHTKD1, RNASEL,
RNF157, MIR646HG, RNU6-157P, IL6R, PFDN4, RN7SL693P, ZNF75A, PTEN, MIR4493, PISD, LINC00309, BLZF1, NME7, FIBP, CCDC85B, CCNL1, ZNF227, LINC01215, SLC25A45, PPP1R16B, TIGD7, H2BC26, POLI, KLLN, PSMB3,
GPR183, H2AC25, DUSP12, MIR192, USP22, RN7SL165P, CSAD, MCOLN2, MIR6738, LTBP3, SART1, KISS1R, SAA1, ITGAX, MIR155, SNORD105B, ZNF740, BCR, RNU6-223P, FCRLA, MIR8085, NOP14-AS1
